adenylyltransferase activity (GO:0070566)
Caenorhabditis elegans, WormEnrichr library Coexpression Predicted GO Molecular Function 2018

Set type: genes predicted for the term from their co-expression with genes already linked to it

Genes (129):
mig-5 rpt-1 sup-17 C27H6.9 patr-1 puf-3 usp28 air-1 C55B6.1 rpt-5 nth-1 pold-1 ufd-3 mex-6 glp-1 bath-41 usp-46 pash-1 abi-1 ythc-2 daf-18 gphr-1 gld-3 tbc-2 mel-26
fsn-1 pos-1 inx-22 puf-6 him-18 wee-1.3 nfx-1 mop-25.3 dvc-1 aka-1 hira-1 aph-1 spn-4 cgh-1 hpr-17 F52B5.2 cpb-3 samp-1 bath-42 tsen-54 cyb-2.1 pgap-1 mes-1 ima-1 mei-1
zipt-11 ubq-1 gla-3 act-2 mex-5 nse-1 npp-19 tdpt-1 cdc-7 pigv-1 spd-2 ima-2 sel-10 wdr-4 edc-3 cdc-48.1 cdc-25.1 orc-1 puf-7 mes-4 cpna-3 glh-3 spas-1 gna-2 ergo-1
tbp-1 tsp-12 dut-1 dscc-1 fbxl-2 lex-1 sut-6 hop-1 oma-2 npp-9 daz-1 drsh-1 lag-1 erl-1 ari-1.4 aptf-3 mrp-4 uba-1 ani-2 pold-2 zipt-7.1 drp-1 T12C9.7 mre-11 pie-1
lin-54 cdk-1 tbg-1 wago-1 sqv-7 rpb-3 marc-3 rnp-8 rad-51 C27D9.1 srgp-1 rcor-1 inx-14 nish-1 ooc-3 zyg-11 imb-2 cyb-2.2 F40F8.11 tbcd-1 K12D12.5 snpc-1.2 kin-4 rbg-3 plk-1
ZK973.1 mom-2 mex-1 pak-2
